# sabutoclax

Organism: Homo sapiens
Source: Probes & Drugs

Targets (4):
- MCL1 (MCL1 apoptosis regulator, BCL2 family member): biochemical pActivity 6.7
- BCL2 (BCL2 apoptosis regulator): biochemical pActivity 6.5
- BCL2L1 (BCL2 like 1): biochemical pActivity 6.51
- BCL2A1 (BCL2 related protein A1): biochemical pActivity 6.21
